reserpine CTD 00006693
Homo sapiens, Enrichr library DSigDB

Set type: genes related to a drug: targets, kinase assay hits, perturbation signatures and literature links
Resource: http://tanlab.ucdenver.edu/DSigDB/DSigDBv1.0/

Genes (37):
CYP3A5, ABCB11, EHMT2, ABCG2, NR1I2, KCNH2, BIRC5, BAZ2B, AHR, GLS, TDP1, CYP19A1, THPO, MPHOSPH8, SNUPN, SLC18A2, AR, CBX1, CYP3A4, MYC, RAN, NR1I3, IL10, KPNB1, GMNN,
ABCB1, KDM4A, MAPT, CCND1, SIAH1, CYP1A1, ESR1, NR3C1, CYP2B6, SLC18A1, KCNA3, ATAD5
